adult doublesex TN1C (male) neuron
Drosophila melanogaster, Alliance of Genome Resources curated wild-type expression

TN1 neuron that projects mostly anteriorly into the dorsal prothoracic neuromere with a branch also projecting posteriorly into the dorsal mesothoracic neuromere (Shirangi et al., 2016). It has fewer medially-directed extensions that TN1D (Shirangi et al., 2016). There are approximately 13 of these cells per organism and they are cholinergic (Lillvis et al., 2024). Some of these cells also express fruitless (Lillvis et al., 2024).

Identifier: FBbt:00048102
Synonyms: dsx-TN1C; vPR11
Parent terms: is a adult doublesex TN1 (male) neuron; is a adult cholinergic neuron

Genes expressed here (1):
- fru (fruitless): (adult stage, in situ reporter) PMID:38295797
